ONCODG1 OVARY
Homo sapiens, Enrichr library Cancer Cell Line Encyclopedia

Set type: genes highly expressed in a cancer cell line relative to other lines
Resource: https://portals.broadinstitute.org/ccle/home

Genes (164):
AAMDC, ABCA4, ACER3, ALG8, AP3M1, ARHGEF17, ATP6V0D2, BBOX1, BEAN1, BHLHE41, BMP7, BTC, C19orf12, C2orf68, CAPN5, CAPN6, CD47, CDH18, CDH6, CHODL, CILP, CLDN16, CLDN6, CLIC5, CLNS1A,
COL26A1, COX7B2, CPA6, DIRAS2, DNAJB12, DRC10, DRC11, DUSP13B, DYDC2, ECD, EIF4EBP2, EIF4G2, EMX2, EMX2OS, ERBB4, FAM181A, FAT2, FGF18, FHDC1, FLG, GALNT17, GDPD5, GK5, GPR162, GRM1,
HDAC7, HTR2C, IFT57, INTS4, ITGB8, KAT6B, KCNJ5, KCTD21, KLHL14, KLHL35, KPNA1, LARP1B, LGALS14, LINC00052, LINC00312, LINC00458, LINC00470, LIX1, LMO3, LOC100130502, LOC100505650, LOC100506684, LOC100507106, LOC100507263, LOC100507291,
LOC151658, LOC283392, LOH12CR2, MACROH2A2, MCU, MED29, MEOX1, MEX3A, MRPS16, MSS51, MUC16, NDUFC2, NECTIN3-AS1, NF1, NPAS3, NPR1, NPR3, NRAD1, NTF3, ODZ3, OSBPL11, PAF1, PAK1, PALM, PAX8,
PDE9A, PGS1, PLEKHG2, PLXNB1, POP4, PPFIBP1, PPP1CB, PPP1R1A, RAB11FIP2, RAB11FIP4, RAB12, RAI2, RAPGEF3, RASL12, RHEX, RIMS1, RNF150, RNF180, RPL32P3, RSF1, RUFY2, RYK, SAMD4B, SAMD8, SAR1A,
SEC24C, SERPINA5, SFTPD, SGPL1, SIM1, SLC25A34, SLC34A2, SLC48A1, SLC49A4, SLITRK2, SOSTDC1, SOX11, SOX17, SPICE1, SPOCK2, SPON1, SSUH2, ST6GAL2, SUPT5H, THRSP, THSD7B, TMEM100, TMEM178A, TPH2, TRHDE,
TRPV6, ULK4, UMPS, UPK1B, URI1, USP25, USP35, WDR5B, WSCD2, WT1, WT1-AS, ZIC1, ZNF503-AS2, ZNF780A
